Organism: Homo sapiens
Source: Rat Genome Database disease ontology annotations
Evidence codes: IEP expression pattern

Genes annotated directly (1):
- CD44 (CD44 molecule (IN blood group)): IEP PMID:16124061

Disease: Krukenberg carcinoma
An ovary epithelial cancer that is a metastatic signet-ring cell carcinoma, which spreads to the ovary from gastric tissue.
Identifier: DOID:9597
Synonyms: Krukenberg's tumor; Krukenberg neoplasm; Krukenbergs tumor; Krukenberg tumor
Parent terms: is a ovary epithelial cancer; is a signet ring cell adenocarcinoma
